TMEM218 (Homo sapiens): relations recorded in curated interaction databases

TMEM218 interacts with APH1A (IntAct/BioGRID) [PMID 32296183]; AQP2 (IntAct/BioGRID) [PMID 32296183]; AQP6 (IntAct/BioGRID) [PMID 32296183]; ARL13B (IntAct/BioGRID) [PMID 32296183]; ASZ1 (IntAct/BioGRID) [PMID 32296183]; ATP6V0E1 (IntAct/BioGRID) [PMID 32296183]; BSCL2 (IntAct/BioGRID) [PMID 32296183]; CD300A (IntAct/BioGRID) [PMID 32296183]; CD53 (IntAct/BioGRID) [PMID 32296183]; CD79A (IntAct/BioGRID) [PMID 32296183]; CLDN2 (IntAct/BioGRID) [PMID 32296183]; CLEC10A (IntAct/BioGRID) [PMID 32296183]; CLEC17A (IntAct/BioGRID) [PMID 32296183]; CPLX4 (IntAct/BioGRID) [PMID 32296183]; CREB3L1 (IntAct/BioGRID) [PMID 25416956, 29892012, 32296183]; CTLA4 (IntAct/BioGRID) [PMID 32296183]; DAGLA (IntAct/BioGRID) [PMID 32296183]; DDX39A (BioGRID) [PMID 32393512]; EBP (IntAct/BioGRID) [PMID 32296183]; ELOVL2 (IntAct/BioGRID) [PMID 32296183]; ELOVL4 (IntAct/BioGRID) [PMID 32296183]; EMP1 (IntAct/BioGRID) [PMID 32296183]; ERGIC3 (IntAct/BioGRID) [PMID 32296183]; FAM209A (IntAct/BioGRID) [PMID 32296183]; FCER1G (BioGRID) [PMID 32296183].
TMEM218 interacts with FRMD3 (IntAct/BioGRID) [PMID 32296183]; GDAP1 (IntAct/BioGRID) [PMID 32296183]; GJB1 (IntAct/BioGRID) [PMID 32296183]; GJB4 (IntAct/BioGRID) [PMID 32296183]; GJB6 (IntAct/BioGRID) [PMID 32296183]; GPR152 (IntAct/BioGRID) [PMID 32296183]; GPR61 (IntAct/BioGRID) [PMID 32296183]; GPX8 (IntAct/BioGRID) [PMID 32296183]; IFNGR2 (IntAct/BioGRID) [PMID 32296183]; KCNJ6 (IntAct/BioGRID) [PMID 32296183]; KCNK5 (IntAct/BioGRID) [PMID 32296183]; KIR2DL3 (IntAct/BioGRID) [PMID 32296183]; LDLRAD1 (IntAct/BioGRID) [PMID 25416956, 29892012, 31515488, 32296183]; LHFPL5 (IntAct/BioGRID) [PMID 32296183]; LMNA (BioGRID) [PMID 24623722]; LSMEM2 (IntAct/BioGRID) [PMID 32296183]; MFF (IntAct/BioGRID) [PMID 32296183]; MS4A3 (IntAct/BioGRID) [PMID 32296183]; MTIF3 (IntAct/BioGRID) [PMID 32296183]; NPFFR2 (IntAct/BioGRID) [PMID 32296183]; PCNA (IntAct/BioGRID) [PMID 25416956, 29892012]; PDCD1LG2 (IntAct/BioGRID) [PMID 32296183]; PIK3IP1 (IntAct/BioGRID) [PMID 32296183]; PLEKHO1 (IntAct/BioGRID) [PMID 32296183]; PSCA (BioGRID) [PMID 32296183].
TMEM218 interacts with RETREG3 (IntAct/BioGRID) [PMID 32296183]; SAR1A (IntAct/BioGRID) [PMID 32296183]; SDC3 (BioGRID) [PMID 32296183]; SLC10A4 (IntAct/BioGRID) [PMID 32296183]; SLC10A6 (IntAct/BioGRID) [PMID 32296183]; SLC18A1 (IntAct/BioGRID) [PMID 32296183]; SMIM3 (IntAct/BioGRID) [PMID 32296183]; SSMEM1 (IntAct/BioGRID) [PMID 32296183]; TM4SF18 (IntAct/BioGRID) [PMID 32296183]; TMED8 (IntAct/BioGRID) [PMID 32296183]; TMEM106C (IntAct/BioGRID) [PMID 32296183]; TMEM182 (IntAct/BioGRID) [PMID 32296183]; TMEM207 (IntAct/BioGRID) [PMID 32296183]; TMEM231 (BioGRID) [PMID 33961781]; TMEM234 (IntAct/BioGRID) [PMID 32296183]; TMEM31 (BioGRID) [PMID 32296183]; TMEM45B (IntAct/BioGRID) [PMID 32296183]; TMEM52B (IntAct/BioGRID) [PMID 32296183]; TMEM88 (IntAct/BioGRID) [PMID 32296183]; TMPRSS2 (IntAct/BioGRID) [PMID 32296183]; TRHR (IntAct/BioGRID) [PMID 32296183]; TSPAN12 (IntAct/BioGRID) [PMID 32296183]; TSPAN18 (BioGRID) [PMID 32296183]; VSIR (IntAct/BioGRID) [PMID 32296183].